GO term: establishment of planar polarity involved in neural tube closure
Species: Mus musculus
Database: Gene Ontology annotations
Description: Coordinated organization of groups of cells in the plane of an epithelium that contributes to the closure of the neural tube.
Identifier: GO:0090177
Parent terms: is a establishment of planar polarity of embryonic epithelium; is a embryonic morphogenesis; part of neural tube closure
Aspect: biological process
Evidence codes: IGI genetic interaction; IMP mutant phenotype

Genes annotated directly (2):
- Vangl2 (VANGL planar cell polarity 2): acts upstream of or within, IMP PMID:18606138
- Cthrc1 (collagen triple helix repeat containing 1): acts upstream of or within, IGI with Cthrc1 PMID:18606138
